Organism: Mus musculus
Source: Enrichr library Allen Brain Atlas
Set type: genes expressed above or below the brain average in a brain structure
Resource: http://www.brain-map.org/

Up-regulated or higher (301):
4933427D14Rik, Abhd14b, Abhd16a, Acot12, Acvr2a, Adgrg6, Adgrl2, Ak2, Alg14, Angpt2, Ankle2, Ankrd61, Ap1g2, Ap2m1, Arhgap19, Arhgap4, Arhgef7, Armc9, Ascc2, Bnc1, Atg10, Auts2, B4galnt3, Bag2, Bcl2l2,
Bcorl1, Blcap, C10ORF35, C10ORF90, C19ORF44, C3ORF14, C6ORF141, C9ORF85, Camk2d, Cbr4, Cbx4, Ccdc42, Ccdc83, Ccl4, Cd1d1, Cd2bp2, Cdh4, Cdkn2c, Cdrt4, Cep55, Chchd6, Chek1, Chic2, Chmp2b, Clk2,
Cmtm4, Cnot1, Cnot9, Col23a1, Col4a1, Colgalt1, Commd10, Cpa4, Crb1, Crhr2, Crim1, Crnkl1, Crybb1, Csrnp2, Cutc, Cxcl2, Cyb5b, Dcaf7, Ddx27, Ddx39a, Dedd, Des, Dhrs11, Dhx34, Diablo,
Dnajb12, Dnajc24, Dner, Dus1l, Dyrk1a, Eefsec, Efna1, Egln2, Eif2ak3, Eif2b2, Eif4e3, Entpd6, Epcam, Eps8l1, Esr1, Exoc7, Exosc6, Fam110c, Fance, Fbf1, Fbxl6, Fem1a, Flt1, Fndc7, Foxd1,
Fyco1, Gabrb1, Gadl1, Galnt11, Gas1, Gdf1, Glt8d1, Gmfb, Gmip, Gng2, Gnpat, Gpr101, Gpr85, Gps2, Grhl1, Grin3a, Gstz1, Gtf2f2, Hand1, Ppox, Higd1b, Hinfp, Hint2, Hip1, Hmcn1,
Hnf1b, Hps1, Igdcc3, Ikbkb, Ilf2, Ilkap, Itga4, Kbtbd7, Kcnc4, Elk3, Kcnk13, Kcnv2, Kctd4, Kctd6, Kdm4b, KIAA1598, Kif23, Klk9, L2hgdh, Lamb3, Lime1, Lman2l, Lmo7, LOC102723545, Lpl,
Lsamp, Lsm12, Lypd1, Mapk9, Mbtd1, Mdp1, Meaf6, Meig1, Mindy4, Mmrn1, Mrps31, Mrps5, Msln, Mxd4, MZT2A, N4bp2l1, Necab2, Nectin1, Negr1, Nherf4, Nhsl1, Nkain2, Nr2f1, Nras, Or2t1,
Otulinl, Oxtr, P2rx7, P2ry12, Pak3, Pard6b, Parp14, Pcdh18, Pcgf1, Pcgf6, Pcna, Pcsk9, Pde9a, Pdlim5, Pex5, Pgbd1, Picalm, Pif1, Pip5k1b, Pkp1, Pla2g15, Pla2g5, Plagl1, Plcz1, Plekhf2,
Plscr3, Pnmt, Pnrc2, Pold1, Polr2k, Ppm1m, Ppp1r7, Prg2, Prkag2, Prkar1a, Rax, Prokr2, Prph2, Prph, Prr3, Pth1r, Ptpn1, Ptrh2, Ranbp10, Rbfox1, Rdh12, Rfx3, Rhbdd1, Riok3, Ripply3, Rmnd1,
Rnf121, Rnf214, Ropn1l, Rreb1, Rrp12, Rsrc1, Saa1, Sbsn, Senp7, Serp2, Shmt1, Siglecg, Six1, Slc15a1, Slc16a14, Slc25a22, Slc25a43, Slc26a2, Slc2a10, Slc2a3, Slc4a10, Slc6a6, Slco3a1, Smoc1, Snrnp27,
Snu13, Sox8, Spryd4, Ssr3, Tars1, Tceal9, Tex10, Tfcp2, Tfdp1, Tff3, Tfpt, Thap2, Thbs3, Thoc3, Thra, Tlx1, Tmem120b, Tmem175, Tmem39b, Tmem72, Tmem9, Tmem9b, Tmlhe, Lcp1, Tprg1,
Traf1, Trhr, Trmt5, Trpc4ap, Trpc7, Trub1, Ttc14, Ube2a, Ucp2, Uhrf2, Ulbp1, Uxs1, Vit, Vkorc1l1, Vps4a, Washc1, Xpo7, Xrcc6, Zdhhc5, Zdhhc6, Zfp647, Zfp706, Zfp92, Znrf2, Zxdc

Down-regulated or lower (300):
Jam2, Krtcap3, Llgl1, Iah1, Selenbp1, Grhl2, Nup54, Abca1, Fbxo32, Kcnj8, Dscc1, Cd109, Samd10, A4galt, Tmem87b, Cryba4, H1f6, Pom121l2, Tshz2, Txnip, Pkn3, Dck, Ncf4, Awat2, Acsm4,
Ccr2, Ephb1, Mul1, Pak4, Tektl1, Tmem132c, Gip, Dkk4, Aspa, Phospho1, ERVFRD-1, Rpp30, Dnajc5b, Tmx3, Abcb9, Plekhm3, Sgcz, C2ORF61, Npc1, Klhl1, Tmem238, Cfh, Nanos3, Spata3, Ugt8a,
SLC35E2B, Trim66, Elovl5, Tchp, Pjvk, B4galnt2, Gatm, Itpr3, Acss2, Gpc2, Ampd1, C2ORF44, Clvs1, Bcl6b, Ptger1, Cdr2l, Rasa4, Hao1, Cdyl2, Pappa2, Coq10b, Lrg1, Fn3k, Nos2, Fam163a,
Cyp27a1, Pym1, Fmo3, Padi2, Kif13a, pc, Tmem169, Vegfb, Abcc2, Sufu, Itga5, ZNF567, Nr1h2, Tjp2, Adss1, Fmnl3, Letm2, Stk24, Hcn2, Fdxacb1, Prdx4, Vwf, Cln6, Hoxa10, Ppp1r27,
Nrip2, Cntn6, Gngt1, Lsm5, Ing1, Ctnnal1, S100a4, Slc20a2, Timm10, Deptor, Disp1, C9orf72, Pals2, Odam, Gtse1, C6ORF120, Higd1a, Map7d3, Uba7, Art3, Ttll10, Lgi4, Pex13, Cldn12, Ptgfr,
Fam135a, Plscr5, Slc25a15, Rnf166, Fam170a, Snx19, Rbpjl, Prdx1, Plin3, Nmral1, Ube2u, Bcl2l14, Crygn, Itgb1, Dock11, Pptc7, Fgf18, Ttf2, Rprd1b, Atp8b1, Fermt3, Ntrk1, Scn4b, Anxa5, C1ORF106,
Pstk, Cfl2, Paqr5, Immp2l, Tmem171, Rab33a, Hcn3, Il6st, G6pdx, Dnajc25, Pls1, Gramd2b, Adamtsl3, C9ORF69, Gtpbp8, Ntn4, Tmem95, Ttk, Rnf144a, Isca2, Rtn4ip1, Kbtbd12, Casp8, Kcnh8, Pmp22,
Tpra1, Lrp2bp, H1f3, Or10q1, Timm23, Serpinf1, Ptgds, Plod1, Abca7, Atg4a, C17ORF89, Nus1, Prpsap2, Mxd1, C9ORF50, Pdcl2, Itgb1bp1, Gpr179, Alpi, Lct, Golgb1, Or10j5, Magea10, Or52l1, Ptx4,
Mkrn3, Ostf1, Nif3l1, FAM205A, TRIM6-TRIM34, Paqr8, Zic5, Dtwd2, Scn1a, Ltc4s, Slc25a39, Psmb9, Arhgef10l, Klk6, Adamtsl4, Cdc50b, ZNF804B, Pik3ap1, Zcchc17, Gemin6, Hormad1, Carmil1, Hyal4, Lpcat1, Mrps11,
Lpar6, Klf15, Phlpp1, Stard9, Urod, Slain2, Cyb5d1, Ldlrad3, Tpo, Tsc22d3, Plcb4, Mog, Hivep1, ZNF251, Nop10, Lrig3, Or4k5, Ttpa, C15ORF26, Rpa2, Neil1, Zbtb25, Cavin4, Kcnj10, Patl2,
Metrn, Tstd2, Gp2, Col11a2, Opalin, Lgi3, Ccdc120, Cubn, Rnf152, Agtrap, Spesp1, Mbip, Nphs1, Arhgef10, Vsig10l, Snupn, Scrn2, Ccdc61, Itgb4, Apcs, Stk33, SERPINB1, Phactr4, Ccl1, Lrrc8c,
Ppp1r14a, Epyc, Rasgrp2, Kcnip4, Lrrtm2, Pcdhb11, Tmem67, Usp43, Actr5, Hjurp, Fggy, Prnd, Gsr, Nags, Obscn, Itga7, Psmg2, Zan, Arrdc5, Akap12, Mboat1, Fam78b, Cebpg, Lrch2, Shc1

Set: Basomedial amygdalar nucleus, posterior part
